GO term: citrate synthase activity
Species: Escherichia coli K-12
Database: Gene Ontology annotations
Description: Catalysis of the reaction: acetyl-CoA + H2O + oxaloacetate = citrate + CoA.
Identifier: GO:0036440
Synonyms: citrate (Re)-synthase activity; citrate (Si)-synthase activity
Parent terms: is a acyltransferase activity, acyl groups converted into alkyl on transfer
Aspect: molecular function
Evidence codes: EXP inferred from experiment; IBA biological aspect of ancestor; IDA direct assay; IEA electronic annotation

Genes annotated directly (2):
- gltA (citrate synthase): enables, IEA; IBA
- prpC (2-methylcitrate synthase): enables, IDA PMID:9325432; EXP PMID:9579066; IEA; IBA
